# Elevated expression in Vascular smooth muscle cells (cell type)

Organism: Homo sapiens
Source: Human Protein Atlas

Genes (404):
- TBX5: (cell type enhanced, 12.6 nCPM)
- ADAMTS10: (cell type enhanced, 44.8 nCPM)
- SOX13: (cell type enhanced, 80.7 nCPM)
- NTF3: (cell type enhanced, 78.0 nCPM)
- KLF2: (cell type enhanced, 652.5 nCPM)
- C1QTNF7: (cell type enhanced, 68.2 nCPM)
- SH3RF3: (cell type enhanced, 287.4 nCPM)
- PI15 (peptidase inhibitor 15): (cell type enhanced, 32.4 nCPM)
- ACKR3: (cell type enhanced, 182.8 nCPM)
- KLHL23: (cell type enhanced, 186.5 nCPM)
- PLA2G5 (phospholipase A2 group V): (cell type enhanced, 80.8 nCPM)
- RRAS: (cell type enhanced, 275.9 nCPM)
- TACC1: (cell type enhanced, 928.5 nCPM)
- NGF: (cell type enhanced, 91.3 nCPM)
- HES4: (cell type enhanced, 647.4 nCPM)
- ADRA2B: (cell type enhanced, 9.0 nCPM)
- BARX1: (cell type enhanced, 16.1 nCPM)
- FRY: (cell type enhanced, 800.0 nCPM)
- LIMS2: (cell type enhanced, 113.7 nCPM)
- EBF1: (cell type enhanced, 1112.2 nCPM)
- NOTCH3: (cell type enhanced, 532.4 nCPM)
- HEYL: (cell type enhanced, 181.7 nCPM)
- ID3: (cell type enhanced, 34.8 nCPM)
- ZNF503: (cell type enhanced, 1.5 nCPM)
- VIM: (cell type enhanced, 4340.1 nCPM)
- FOXC2: (cell type enhanced, 69.4 nCPM)
- COX4I2: (cell type enhanced, 148.5 nCPM)
- LDOC1: (cell type enhanced, 61.4 nCPM)
- TCF21: (cell type enhanced, 25.1 nCPM)
- SCN4B: (cell type enhanced, 9.8 nCPM)
- FAM162B: (cell type enhanced, 58.2 nCPM)
- HTR1B (5-hydroxytryptamine receptor 1B): (cell type enhanced, 3.7 nCPM)
- WFDC1: (cell type enhanced, 158.2 nCPM)
- ADAMTS8 (ADAM metallopeptidase with thrombospondin type 1 motif 8): (cell type enhanced, 34.7 nCPM)
- MTHFD2: (cell type enhanced, 227.3 nCPM)
- JPH2: (cell type enhanced, 152.2 nCPM)
- MICAL1: (cell type enhanced, 58.0 nCPM)
- IGFBP6: (cell type enhanced, 402.7 nCPM)
- VSTM4 (V-set and transmembrane domain containing 4): (cell type enhanced, 69.3 nCPM)
- CALD1 (caldesmon 1): (cell type enhanced, 3489.9 nCPM)
- ATP1B3: (cell type enhanced, 1251.8 nCPM)
- SUSD5: (cell type enhanced, 142.8 nCPM)
- PRDM16: (cell type enhanced, 152.6 nCPM)
- CDH6: (cell type enhanced, 221.5 nCPM)
- SORT1: (cell type enhanced, 375.1 nCPM)
- DGKG: (cell type enhanced, 438.4 nCPM)
- FOXF2: (group enriched, 8.7 nCPM)
- WTIP: (cell type enhanced, 232.3 nCPM)
- EBF3: (cell type enhanced, 33.3 nCPM)
- NPY1R: (cell type enhanced, 64.4 nCPM)
- KCNAB1: (cell type enhanced, 167.5 nCPM)
- COPZ2 (coat protein complex I subunit zeta 2): (cell type enhanced, 43.0 nCPM)
- TWIST1: (cell type enhanced, 22.2 nCPM)
- ECM2 (extracellular matrix protein 2): (cell type enhanced, 80.7 nCPM)
- AXL: (cell type enhanced, 391.5 nCPM)
- TNS1 (tensin 1): (cell type enhanced, 701.6 nCPM)
- ARHGEF7: (cell type enhanced, 423.1 nCPM)
- ADRA2A: (cell type enhanced, 156.9 nCPM)
- RASL12: (cell type enhanced, 121.1 nCPM)
- SYNPO2: (cell type enhanced, 813.9 nCPM)
- HRC: (cell type enhanced, 45.6 nCPM)
- C3orf70: (cell type enhanced, 49.4 nCPM)
- DNAJC27: (cell type enhanced, 109.5 nCPM)
- TBX18: (cell type enhanced, 127.7 nCPM)
- SNTA1: (cell type enhanced, 72.8 nCPM)
- MYH11: (group enriched, 1312.5 nCPM)
- ASPN (asporin): (cell type enhanced, 45.9 nCPM)
- ARHGAP10: (cell type enhanced, 565.4 nCPM)
- RANBP3L: (cell type enhanced, 83.2 nCPM)
- KLHL30: (group enriched, 9.4 nCPM)
- RBPMS: (cell type enhanced, 1336.8 nCPM)
- FIBIN: (cell type enhanced, 20.3 nCPM)
- RCAN2: (cell type enhanced, 1220.1 nCPM)
- CSPG4: (cell type enhanced, 129.4 nCPM)
- NR4A1: (cell type enhanced, 825.0 nCPM)
- CALCA: (group enriched, 17.2 nCPM)
- ADRA2C: (cell type enhanced, 45.8 nCPM)
- ARHGEF25: (cell type enhanced, 7.8 nCPM)
- SCARF2: (cell type enhanced, 21.8 nCPM)
- PLPP3: (cell type enhanced, 284.0 nCPM)
- PLN: (cell type enhanced, 698.5 nCPM)
- KCNJ8: (cell type enhanced, 19.8 nCPM)
- SEMA5B: (cell type enhanced, 19.5 nCPM)
- NEURL1B: (cell type enhanced, 105.1 nCPM)
- MRGPRF: (cell type enhanced, 128.2 nCPM)
- CSRP2: (cell type enhanced, 542.1 nCPM)
- MATN3: (cell type enhanced, 12.1 nCPM)
- DEFB124: (cell type enhanced, 3.1 nCPM)
- ITGA11: (cell type enhanced, 29.7 nCPM)
- LAMA5: (cell type enhanced, 104.4 nCPM)
- CYCS: (cell type enhanced, 951.1 nCPM)
- SOX5: (cell type enhanced, 1533.9 nCPM)
- RASL11A: (cell type enhanced, 113.5 nCPM)
- PPP1R14A: (cell type enhanced, 1020.9 nCPM)
- GADD45B: (cell type enhanced, 2536.8 nCPM)
- LHFPL6: (cell type enhanced, 558.8 nCPM)
- NFASC: (cell type enhanced, 205.0 nCPM)
- GPR20: (group enriched, 7.4 nCPM)
- MEOX2: (cell type enhanced, 100.1 nCPM)
- NPY5R: (cell type enhanced, 2.7 nCPM)
- DMPK: (cell type enhanced, 114.5 nCPM)
- TRPV2: (cell type enhanced, 29.3 nCPM)
- ID4: (cell type enhanced, 364.3 nCPM)
- CCNH: (cell type enhanced, 887.3 nCPM)
- COL13A1: (cell type enhanced, 20.6 nCPM)
- C1QTNF1 (C1q and TNF related 1): (cell type enhanced, 271.5 nCPM)
- NFIL3: (cell type enhanced, 255.2 nCPM)
- SELENOM: (cell type enhanced, 952.7 nCPM)
- FHL1 (four and a half LIM domains 1): (cell type enhanced, 434.1 nCPM)
- SLC2A4: (cell type enhanced, 2.7 nCPM)
- ARTN: (cell type enhanced, 15.5 nCPM)
- INAFM1: (cell type enhanced, 64.5 nCPM)
- MSRB3: (cell type enhanced, 615.7 nCPM)
- RGS5: (group enriched, 1366.8 nCPM)
- ARHGAP17: (cell type enhanced, 55.3 nCPM)
- KCNA5 (potassium voltage-gated channel subfamily A member 5): (cell type enhanced, 61.3 nCPM)
- PRRX1: (cell type enhanced, 183.8 nCPM)
- LBH (LBH regulator of Wnt signaling pathway): (cell type enhanced, 455.5 nCPM)
- BATF3: (cell type enhanced, 18.7 nCPM)
- OLFML1: (cell type enhanced, 15.2 nCPM)
- NT5C1A: (cell type enhanced, 5.0 nCPM)
- TMEM47: (cell type enhanced, 123.4 nCPM)
- KCNK17: (cell type enhanced, 6.7 nCPM)
- NR2F2: (cell type enhanced, 457.5 nCPM)
- GALNT16: (cell type enhanced, 32.1 nCPM)
- IGFBP4: (cell type enhanced, 304.0 nCPM)
- ADAMTS1: (cell type enhanced, 929.1 nCPM)
- COL18A1: (cell type enhanced, 435.5 nCPM)
- PDGFRB: (cell type enhanced, 399.2 nCPM)
- NEXN: (cell type enhanced, 519.5 nCPM)
- DGKB: (cell type enhanced, 285.7 nCPM)
- EBF2: (cell type enhanced, 152.8 nCPM)
- PDE5A: (cell type enhanced, 333.2 nCPM)
- ADAMTS9: (cell type enhanced, 774.0 nCPM)
- TRPC6: (cell type enhanced, 93.0 nCPM)
- EOGT: (cell type enhanced, 81.5 nCPM)
- MT1A: (group enriched, 1000.0 nCPM)
- TPM1: (cell type enhanced, 2223.4 nCPM)
- ADCY3: (cell type enhanced, 248.2 nCPM)
- GUCY1B1: (cell type enhanced, 134.8 nCPM)
- TCF15: (cell type enhanced, 16.6 nCPM)
- VIPR2: (cell type enhanced, 57.8 nCPM)
- TGFB1I1: (cell type enhanced, 202.4 nCPM)
- CALHM2: (cell type enhanced, 41.6 nCPM)
- COL4A2: (cell type enhanced, 832.9 nCPM)
- ASB2: (cell type enhanced, 3.4 nCPM)
- CCDC3: (cell type enhanced, 331.2 nCPM)
- INHBA: (cell type enhanced, 109.2 nCPM)
- CSDC2: (cell type enhanced, 76.3 nCPM)
- ITGA8: (cell type enhanced, 626.4 nCPM)
- PLS3: (cell type enhanced, 368.9 nCPM)
- SYNPO: (cell type enhanced, 79.1 nCPM)
- TNS2: (cell type enhanced, 131.0 nCPM)
- DACT3 (dishevelled binding antagonist of beta catenin 3): (cell type enhanced, 72.7 nCPM)
- SMIM10: (cell type enhanced, 61.7 nCPM)
- SBSPON: (cell type enhanced, 93.9 nCPM)
- SPEG: (cell type enhanced, 103.9 nCPM)
- FN1: (cell type enhanced, 585.6 nCPM)
- CDKN1A (cyclin dependent kinase inhibitor 1A): (cell type enhanced, 707.4 nCPM)
- IGFBP5: (cell type enhanced, 1620.0 nCPM)
- SLIT3: (cell type enhanced, 1000.4 nCPM)
- TBC1D1: (cell type enhanced, 621.0 nCPM)
- ELN: (cell type enhanced, 306.8 nCPM)
- TGFB3: (cell type enhanced, 40.1 nCPM)
- GEM: (cell type enhanced, 334.9 nCPM)
- MSC: (cell type enhanced, 13.1 nCPM)
- PDE1B: (cell type enhanced, 24.4 nCPM)
- GJC1 (gap junction protein gamma 1): (cell type enhanced, 78.1 nCPM)
- LTBP1 (latent transforming growth factor beta binding protein 1): (cell type enhanced, 627.4 nCPM)
- GLT8D2: (cell type enhanced, 40.5 nCPM)
- IGFBP7: (cell type enhanced, 4156.9 nCPM)
- PDGFA: (cell type enhanced, 193.3 nCPM)
- DEPP1: (cell type enhanced, 167.5 nCPM)
- IL17B: (cell type enhanced, 18.1 nCPM)
- KANK2 (KN motif and ankyrin repeat domains 2): (cell type enhanced, 259.1 nCPM)
- HSPB6: (cell type enhanced, 240.7 nCPM)
- PHLDB2: (cell type enhanced, 384.9 nCPM)
- ENSG00000286143: (cell type enhanced, 2.1 nCPM)
- FZD10: (cell type enhanced, 7.8 nCPM)
- ALKAL2: (cell type enhanced, 68.8 nCPM)
- SOD3: (cell type enhanced, 716.4 nCPM)
- TAGLN: (cell type enhanced, 11546.2 nCPM)
- CLMN: (cell type enhanced, 493.0 nCPM)
- HAUS7: (cell type enhanced, 4.3 nCPM)
- CAV2: (cell type enhanced, 371.0 nCPM)
- ADGRA2: (cell type enhanced, 69.7 nCPM)
- GRK5 (G protein-coupled receptor kinase 5): (cell type enhanced, 246.4 nCPM)
- JAG1: (cell type enhanced, 380.0 nCPM)
- ALX4: (cell type enhanced, 4.0 nCPM)
- DACT1: (cell type enhanced, 4.0 nCPM)
- AOC3: (cell type enhanced, 150.4 nCPM)
- BCAM: (cell type enhanced, 539.3 nCPM)
- LMOD1: (cell type enhanced, 812.0 nCPM)
- ANKRD34C: (cell type enhanced, 1.1 nCPM)
- MUSTN1: (group enriched, 25.1 nCPM)
- KCNMB1 (potassium calcium-activated channel subfamily M regulatory beta subunit 1): (cell type enhanced, 116.3 nCPM)
- RGS6: (cell type enhanced, 1480.7 nCPM)
- CRIM1: (cell type enhanced, 679.7 nCPM)
- COL14A1: (cell type enhanced, 343.8 nCPM)
- REM1: (cell type enhanced, 22.8 nCPM)
- UBA2: (cell type enhanced, 387.7 nCPM)
- OGN: (cell type enhanced, 83.7 nCPM)
- RBPMS2: (cell type enhanced, 135.6 nCPM)
- ADAM33: (cell type enhanced, 28.7 nCPM)
- NTRK3: (cell type enhanced, 613.8 nCPM)
- APOLD1 (apolipoprotein L domain containing 1): (cell type enhanced, 367.7 nCPM)
- SOCS3: (cell type enhanced, 408.7 nCPM)
- SLFN11: (cell type enhanced, 58.7 nCPM)
- NTRK2: (cell type enhanced, 473.6 nCPM)
- SOST: (cell type enhanced, 1.6 nCPM)
- MT1M: (cell type enhanced, 1147.3 nCPM)
- KALRN: (cell type enhanced, 542.4 nCPM)
- B4GALNT1: (cell type enhanced, 12.7 nCPM)
- SMARCD3: (cell type enhanced, 120.9 nCPM)
- TNC: (cell type enhanced, 680.5 nCPM)
- ESYT2: (cell type enhanced, 875.1 nCPM)
- ANGPT2: (cell type enhanced, 126.4 nCPM)
- RGS16: (cell type enhanced, 398.0 nCPM)
- FOXS1: (group enriched, 34.3 nCPM)
- NID1: (cell type enhanced, 157.0 nCPM)
- CNN1: (cell type enhanced, 526.4 nCPM)
- PRRX2: (cell type enhanced, 38.7 nCPM)
- STAMBPL1: (cell type enhanced, 338.0 nCPM)
- S1PR3: (cell type enhanced, 64.1 nCPM)
- KBTBD13: (cell type enhanced, 1.8 nCPM)
- MGP: (cell type enhanced, 2107.6 nCPM)
- LGI4: (cell type enhanced, 98.2 nCPM)
- TPM2: (cell type enhanced, 5605.5 nCPM)
- MYOCD: (group enriched, 325.5 nCPM)
- PRELP: (cell type enhanced, 169.4 nCPM)
- MDFIC2: (cell type enhanced, 3.1 nCPM)
- LRRC10B: (cell type enhanced, 38.3 nCPM)
- PTGDR2: (cell type enhanced, 1.6 nCPM)
- FBXL22: (cell type enhanced, 19.2 nCPM)
- ITGA1: (cell type enhanced, 283.2 nCPM)
- NCS1: (cell type enhanced, 65.8 nCPM)
- GRP: (cell type enhanced, 5.0 nCPM)
- DLC1 (DLC1 Rho GTPase activating protein): (cell type enhanced, 892.6 nCPM)
- RGS7BP: (cell type enhanced, 68.3 nCPM)
- MFGE8: (cell type enhanced, 747.9 nCPM)
- FOXL1: (cell type enhanced, 13.3 nCPM)
- HPSE2: (cell type enhanced, 189.1 nCPM)
- AEBP1: (cell type enhanced, 246.1 nCPM)
- HSPB7: (cell type enhanced, 76.0 nCPM)
- CAV1: (cell type enhanced, 827.9 nCPM)
- OLFML2A: (cell type enhanced, 61.7 nCPM)
- TIPE3: (cell type enhanced, 30.4 nCPM)
- EFHD1 (EF-hand domain family member D1): (cell type enhanced, 259.2 nCPM)
- NRIP2: (cell type enhanced, 20.7 nCPM)
- FOXC1: (cell type enhanced, 166.9 nCPM)
- FILIP1: (cell type enhanced, 319.3 nCPM)
- CALHM5 (calcium homeostasis modulator family member 5): (cell type enhanced, 7.3 nCPM)
- PPP1R12C: (cell type enhanced, 89.1 nCPM)
- TMEM131L: (cell type enhanced, 327.7 nCPM)
- NAA11: (cell type enhanced, 33.9 nCPM)
- ARHGEF39: (cell type enhanced, 22.4 nCPM)
- TRPA1 (transient receptor potential cation channel subfamily A member 1): (cell type enhanced, 22.7 nCPM)
- MFAP4: (cell type enhanced, 164.5 nCPM)
- HSPB2: (cell type enhanced, 1.3 nCPM)
- AMIGO2: (cell type enhanced, 57.1 nCPM)
- PDE4C: (cell type enhanced, 4.9 nCPM)
- CCL19: (cell type enhanced, 34.0 nCPM)
- CASQ2: (cell type enhanced, 219.6 nCPM)
- RNF152: (cell type enhanced, 303.7 nCPM)
- PARM1 (prostate androgen-regulated mucin-like protein 1): (cell type enhanced, 190.5 nCPM)
- DSTN: (cell type enhanced, 4533.4 nCPM)
- CTH: (cell type enhanced, 67.9 nCPM)
- MCAM: (cell type enhanced, 966.8 nCPM)
- STUM: (cell type enhanced, 33.1 nCPM)
- JUNB: (cell type enhanced, 3221.2 nCPM)
- EDIL3: (cell type enhanced, 306.7 nCPM)
- HS3ST2: (cell type enhanced, 156.4 nCPM)
- CRIP2: (cell type enhanced, 379.1 nCPM)
- ARID5A: (cell type enhanced, 140.5 nCPM)
- PRDM6: (cell type enhanced, 28.3 nCPM)
- CAVIN3: (cell type enhanced, 430.7 nCPM)
- CRISPLD2: (cell type enhanced, 1418.0 nCPM)
- OLFML2B: (cell type enhanced, 32.2 nCPM)
- MOB2: (cell type enhanced, 157.1 nCPM)
- LAMB2: (cell type enhanced, 108.9 nCPM)
- PLEKHO1: (cell type enhanced, 167.9 nCPM)
- PDLIM7 (PDZ and LIM domain 7): (cell type enhanced, 232.3 nCPM)
- COL6A2: (group enriched, 502.8 nCPM)
- EPHA3: (cell type enhanced, 133.3 nCPM)
- MARVELD1: (cell type enhanced, 42.1 nCPM)
- BMP5 (bone morphogenetic protein 5): (cell type enhanced, 56.7 nCPM)
- SLC22A3: (cell type enhanced, 185.1 nCPM)
- GUCY1A1: (cell type enhanced, 367.1 nCPM)
- ADCY5: (cell type enhanced, 180.3 nCPM)
- SLC7A2: (cell type enhanced, 304.9 nCPM)
- THAP2: (cell type enhanced, 53.1 nCPM)
- IRAG1: (cell type enhanced, 160.9 nCPM)
- CRIP1: (cell type enhanced, 1103.9 nCPM)
- FADS3: (cell type enhanced, 121.7 nCPM)
- PDLIM3: (cell type enhanced, 357.6 nCPM)
- RRAD: (cell type enhanced, 437.5 nCPM)
- SLC38A11: (cell type enhanced, 261.4 nCPM)
- HEY2: (cell type enhanced, 110.7 nCPM)
- FOXF1: (group enriched, 28.9 nCPM)
- KCNQ4: (cell type enhanced, 15.1 nCPM)
- ADRA1A: (cell type enhanced, 93.7 nCPM)
- GPR161 (G protein-coupled receptor 161): (cell type enhanced, 28.4 nCPM)
- TGM2: (cell type enhanced, 285.8 nCPM)
- TBX2: (cell type enhanced, 255.6 nCPM)
- HCFC1R1: (cell type enhanced, 229.0 nCPM)
- LDLRAD2: (cell type enhanced, 19.3 nCPM)
- CH25H: (cell type enhanced, 214.2 nCPM)
- EMILIN1: (cell type enhanced, 50.1 nCPM)
- PDK4: (cell type enhanced, 856.3 nCPM)
- MAP7D3: (cell type enhanced, 112.0 nCPM)
- ADAMTS4: (cell type enhanced, 275.9 nCPM)
- KLF9: (cell type enhanced, 340.3 nCPM)
- ARHGEF17 (Rho guanine nucleotide exchange factor 17): (cell type enhanced, 133.7 nCPM)
- AVPR1A: (cell type enhanced, 208.4 nCPM)
- ADIRF (adipogenesis regulatory factor): (cell type enhanced, 5029.0 nCPM)
- ITGB1BP2: (cell type enhanced, 3.0 nCPM)
- BRSK2: (cell type enhanced, 39.6 nCPM)
- STIMATE-MUSTN1: (cell type enhanced, 2.7 nCPM)
- PTP4A3: (cell type enhanced, 18.8 nCPM)
- BGN: (cell type enhanced, 530.8 nCPM)
- ECRG4: (cell type enhanced, 238.7 nCPM)
- CCN5: (cell type enhanced, 188.0 nCPM)
- ANGPT1: (cell type enhanced, 219.9 nCPM)
- TBX4: (cell type enhanced, 3.9 nCPM)
- ACTA2: (cell type enhanced, 5257.0 nCPM)
- COX7A1: (cell type enhanced, 279.6 nCPM)
- SORBS1: (cell type enhanced, 865.4 nCPM)
- CAVIN1: (cell type enhanced, 569.0 nCPM)
- C11orf96: (group enriched, 37.1 nCPM)
- AKAP12: (cell type enhanced, 684.3 nCPM)
- ZFHX3 (zinc finger homeobox 3): (cell type enhanced, 1812.6 nCPM)
- RHOB: (cell type enhanced, 1161.5 nCPM)
- NES: (cell type enhanced, 55.9 nCPM)
- FILIP1L: (cell type enhanced, 638.9 nCPM)
- HIP1: (cell type enhanced, 512.0 nCPM)
- THPO: (cell type enhanced, 2.8 nCPM)
- ITIH5: (cell type enhanced, 221.1 nCPM)
- CCN4: (cell type enhanced, 12.9 nCPM)
- FLNA: (cell type enhanced, 1439.3 nCPM)
- PCP4L1: (cell type enhanced, 30.4 nCPM)
- PLAC9: (cell type enhanced, 424.2 nCPM)
- MAP1B: (cell type enhanced, 689.7 nCPM)
- LPP: (cell type enhanced, 2741.1 nCPM)
- CX3CL1: (cell type enhanced, 55.7 nCPM)
- EDNRA: (cell type enhanced, 302.2 nCPM)
- TRPC4: (cell type enhanced, 44.1 nCPM)
- SUSD2: (cell type enhanced, 73.1 nCPM)
- OR51E1: (cell type enhanced, 26.7 nCPM)
- COL4A1: (cell type enhanced, 638.3 nCPM)
- CSRP1: (cell type enhanced, 884.2 nCPM)
- ZNF141 (zinc finger protein 141): (cell type enhanced, 187.2 nCPM)
- ZBTB7C: (cell type enhanced, 336.9 nCPM)
- GRIP2: (cell type enhanced, 87.5 nCPM)
- HRH2: (cell type enhanced, 90.3 nCPM)
- CENPO (centromere protein O): (cell type enhanced, 27.8 nCPM)
- GSC: (cell type enhanced, 2.3 nCPM)
- TIMP4: (cell type enhanced, 41.5 nCPM)
- MOCS1: (cell type enhanced, 37.8 nCPM)
- THBS1: (cell type enhanced, 386.4 nCPM)
- ANGPT4: (cell type enhanced, 48.2 nCPM)
- DAAM2: (cell type enhanced, 156.5 nCPM)
- CCR10: (cell type enhanced, 16.8 nCPM)
- KCNE4: (cell type enhanced, 95.9 nCPM)
- LGI2: (cell type enhanced, 14.5 nCPM)
- SNCG: (cell type enhanced, 577.1 nCPM)
- PGM5: (cell type enhanced, 140.0 nCPM)
- GJA4: (cell type enhanced, 244.2 nCPM)
- MT2A: (cell type enhanced, 4902.3 nCPM)
- CRLF1: (cell type enhanced, 124.8 nCPM)
- CCL8: (group enriched, 105.9 nCPM)
- CCDC107: (cell type enhanced, 311.4 nCPM)
- LRRC32: (cell type enhanced, 61.4 nCPM)
- RERGL: (cell type enriched, 850.4 nCPM)
- IL6: (cell type enhanced, 566.0 nCPM)
- HGF: (cell type enhanced, 39.8 nCPM)
- CACNA1C: (cell type enhanced, 464.1 nCPM)
- ZNF331: (cell type enhanced, 682.1 nCPM)
- C1QTNF2: (cell type enhanced, 38.6 nCPM)
- PRKG1: (cell type enhanced, 4014.6 nCPM)
- PCDH18: (cell type enhanced, 24.9 nCPM)
- EHD2: (cell type enhanced, 164.0 nCPM)
- TMEM200B: (cell type enhanced, 11.5 nCPM)
- A2M: (cell type enhanced, 723.8 nCPM)
- SORBS2: (cell type enhanced, 1893.8 nCPM)
- FABP4: (cell type enhanced, 342.0 nCPM)
- MAP3K20: (cell type enhanced, 464.5 nCPM)
- SYNM: (cell type enhanced, 229.8 nCPM)
- HES7 (hes family bHLH transcription factor 7): (cell type enhanced, 3.3 nCPM)
- CHRD: (cell type enhanced, 18.0 nCPM)
- MYL9: (cell type enhanced, 4662.5 nCPM)
- HACD1: (cell type enhanced, 100.5 nCPM)
- SERPINI1: (cell type enhanced, 84.1 nCPM)
- NXPH3: (cell type enhanced, 16.7 nCPM)
- PDE3A: (cell type enhanced, 1060.7 nCPM)
- NT5DC2: (cell type enhanced, 93.2 nCPM)
- PDZRN4: (cell type enhanced, 396.6 nCPM)
- SPARCL1 (SPARC like 1): (cell type enhanced, 4427.3 nCPM)
- MYLK: (cell type enhanced, 738.5 nCPM)
- CACNA1H: (cell type enhanced, 77.6 nCPM)
- GGT5: (cell type enhanced, 36.4 nCPM)
- IER5L: (cell type enhanced, 114.0 nCPM)
- MYO3A: (cell type enhanced, 75.5 nCPM)
- CCL2: (cell type enhanced, 1093.5 nCPM)
- DNAJB5: (cell type enhanced, 21.6 nCPM)
